Curated Gene Ontology annotations of one organism
Evidence codes: IDA direct assay

alpha,alpha-trehalose phosphorylase (configuration-retaining) activity (molecular function, GO:0033832)
- TP (Trehalose phosphorylase): enables, IDA PMID:12880768

glucose 6-phosphate metabolic process (biological process, GO:0051156)
- TP: involved in, IDA PMID:12880768

glucose metabolic process (biological process, GO:0006006)
- TP: involved in, IDA PMID:12880768

trehalose metabolic process (biological process, GO:0005991)
- TP: involved in, IDA PMID:12880768

Organism: Lentinus sajor-caju
